Organism: Drosophila melanogaster
Source: Alliance of Genome Resources curated wild-type expression

Genes expressed here (1):
- Lk (Leucokinin): (adult stage, immunohistochemistry) PMID:19941006; (adult stage, in situ reporter) PMID:19941006

Structure: adult fourth abdominal nerve
Thin nerve containing only fine fibers that is found medial and slightly posterior to the third abdominal nerve (Power, 1948; Court et al., 2020). It branches from the abdominal nerve trunk (Miller, 1950).
Identifier: FBbt:00004108
Synonyms: Ab4Nv; abdominal segment 4 nerve; AbN4; nerve of the fourth abdominal segment; second lateral abdominal nerve; SLA
Parent terms: is a adult abdominal segment nerve
